Organism: Caenorhabditis elegans
Source: Alliance of Genome Resources disease annotations
Evidence codes: IEA electronic annotation

Associated genes (31):
- adr-2 (Double-stranded RNA-specific adenosine deaminase adr-2): implicated via orthology, IEA based on ADAR (Hsa)
- blmp-1 (B lymphocyte-induced maturation protein 1 homolog): marker via orthology, IEA based on PRDM1 (Hsa)
- C32F10.8 (alanine transaminase): marker via orthology, IEA based on GPT (Hsa)
- cah-5 (Putative carbonic anhydrase 5): implicated via orthology, IEA based on CA9 (Hsa)
- clec-224 (C-type lectin domain-containing protein): marker via orthology, IEA based on KLRC1 (Hsa) | implicated via orthology, IEA based on KLRK1 (Hsa)
- cyd-1 (G1/S-specific cyclin-D): marker via orthology, IEA based on CCND2 (Hsa) | implicated via orthology, IEA based on CCND2 (Hsa)
- cyp-44A1 (putative cytochrome P450 CYP44): implicated via orthology, IEA based on CYP27B1 (Hsa)
- daf-12 (Nuclear hormone receptor HR3;Nuclear hormone receptor family member daf-12): implicated via orthology, IEA based on VDR (Hsa)
- eftu-2 (Tr-type G domain-containing protein): implicated via orthology, IEA based on EFTUD2 (Hsa)
- F46H5.4 (C2 DOCK-type domain-containing protein): implicated via orthology, IEA based on DOCK8 (Hsa)
- haf-7 (HAlF transporter (PGP related)): marker via orthology, IEA based on TAP1 (Hsa)
- haf-8 (HAlF transporter (PGP related)): marker via orthology, IEA based on TAP1 (Hsa)
- hmp-2 (Armadillo/beta-catenin-like repeat protein;Beta-catenin-like protein hmp-2): marker via orthology, IEA based on CTNNB1 (Hsa)
- mig-15 (Serine/threonine-protein kinase mig-15): marker via orthology, IEA based on MAP4K4 (Hsa)
- mthf-1 (putative methylenetetrahydrofolate reductase (NADPH)): implicated via orthology, IEA based on MTHFR (Hsa)
- nhr-48 (Nuclear hormone receptor family member nhr-48;Nuclear receptor domain-containing protein): implicated via orthology, IEA based on VDR (Hsa)
- pek-1 (Eukaryotic translation initiation factor 2-alpha kinase pek-1): marker via orthology, IEA based on EIF2AK3 (Hsa)
- rege-1 (Endoribonuclease rege-1): implicated via orthology, IEA based on ZC3H12A (Hsa)
- sahd-1 (Deoxynucleoside triphosphate triphosphohydrolase sahd-1): implicated via orthology, IEA based on SAMHD1 (Hsa)
- sta-1 (Signal transducer and activator of transcription 1): implicated via orthology, IEA based on STAT4 (Hsa) | marker via orthology, IEA based on STAT2 (Hsa)
- trt-1 (Telomerase reverse transcriptase): implicated via orthology, IEA based on TERT (Hsa)
- ugt-37 (glucuronosyltransferase): implicated via orthology, IEA based on UGT1A1 (Hsa), UGT1A6 (Hsa)
- ugt-39 (glucuronosyltransferase): implicated via orthology, IEA based on UGT1A1 (Hsa), UGT1A6 (Hsa)
- ugt-40 (glucuronosyltransferase): implicated via orthology, IEA based on UGT1A1 (Hsa), UGT1A6 (Hsa)
- ugt-41 (glucuronosyltransferase): implicated via orthology, IEA based on UGT1A1 (Hsa), UGT1A6 (Hsa)
- ugt-42 (glucuronosyltransferase): implicated via orthology, IEA based on UGT1A1 (Hsa), UGT1A6 (Hsa)
- ugt-52 (glucuronosyltransferase): implicated via orthology, IEA based on UGT1A1 (Hsa), UGT1A6 (Hsa)
- ugt-61 (UDP-glucuronosyltransferase): implicated via orthology, IEA based on UGT1A1 (Hsa), UGT1A6 (Hsa)
- ugt-62 (UDP-glucuronosyltransferase): implicated via orthology, IEA based on UGT1A1 (Hsa), UGT1A6 (Hsa)
- Y38E10A.8 (Protein kinase domain-containing protein): implicated via orthology, IEA based on EIF2AK2 (Hsa)
- zfh-2 (Zinc Finger and Homeobox;Zinc finger homeobox protein 4;Zinc finger protein): marker via orthology, IEA based on ZFHX3 (Hsa)

Disease: hepatitis B
A viral hepatitis that results in inflammation located in liver, has material basis in Hepatitis B virus (Orthohepadnavirus hominoidei), which is transmitted by sexual contact, blood transfusions, or fomites like needles or syringes. The infection has symptom fever, fatigue, loss of appetite, nausea, vomiting, abdominal pain, clay-colored bowel movements, joint pain, and jaundice.
Identifier: DOID:2043
Synonyms: hepatitis B infection; hepatitis B virus infection
Parent terms: is a Hepadnaviridae Infections; is a Human Viral Hepatitis
